Organism: Homo sapiens
Source: ChIP-Atlas target genes
Method: ChIP-seq peaks within 1 kb of the transcription start site, averaged over public experiments; at most 1,000 genes are listed

Genes ranked by mean peak score (1000):
NPAS4, IQSEC3, DDX39B, XKR7, SNRPB, INSM2, RIMOC1, WDR74, TMEM140, SIRT4, MTRNR2L2, CSNK1D, HTR5A, PRTN3, HIF1A, ABHD2, RAB37, STK40, CPLX2, OGDH, BACH1, RPL5, MTRNR2L8, TBL1X, PUM1,
ABCB6, MLH1, EPM2AIP1, KDM3A, RPL6, RNPS1, RANBP3, CELSR3, UBE2I, BAGE4, BAGE3, BAGE, POLDIP3, SPAG9, RPL27, ISG20, GLRA1, WDR81, SLC7A11, CHGB, FLOT1, NUP214, BTG2, H4C8, CASC3,
RPS3A, RBM3, PAXBP1, L1CAM, STAT2, CRKL, AGO1, SLC7A6OS, PRMT7, SNAP25, CDK4, RPS7, RPL11, FEM1A, STAT6, EIF4G2, RPL36, ATP2C1, YARS1, S100PBP, RPL37, RPS15, VPS52, RPS18, RPL32,
ZBED5, NAPA, HOXB9, SCRT1, BARHL1, SLC1A5, RPL37A, ZNF165, TTI2, CSRNP1, RPS10-NUDT3, RPS10, ISG15, TFAP4, DYNLT4, BTBD19, RPL38, DTD2, RPS14, H4C3, APOL2, TRMO, NAGK, CLDN12, RPL31,
RBM28, GNAL, PIP4P1, DHDDS, RBL1, LEMD3, TRIP4, KRTAP2-4, PC, OSER1, KAT2B, ANKRD36C, ABCC6, ATF3, VAT1, TRUB2, H4C15, H4C14, COQ4, BCL6, WDR36, ZNF292, NTSR2, ZC3H10, SRSF3,
HEMK2, PRAME, ADARB1, CFAP20, FAM227B, DTWD1, GCFC2, EVI5, RPS15A, CDIP1, MRPL44, STX4, P2RX6, STAT3, STX16, LAPTM4A, SEC24C, NOL8, CENPP, CMTR2, MRPL53, JMJD1C, PSMA1, ZFAND3, H4C12,
TMEM259, YPEL5, CLIC2, KAT5, SOCS1, RCAN1, RPL35A, DRC9, GCDH, TM6SF1, FABP6, TBC1D15, RPL23, PIK3R3, ZFYVE27, S100A13, CHTOP, DVL2, HES4, AATF, ZNF581, FAM53C, CDC25C, RMND5A, PTPRS,
CLTC, NAT10, KIAA1586, MRPL1, NR1D1, NME1-NME2, NME1, RMND1, NUF2, DCPH1, SF3A3, WHR1, DXO, ABCF1, PPIL2, SF3B6, FAM228B, SCFD1, GPR137, GP1BB, RAB7A, DDX18, PMVK, PET117, KAT14,
HECTD1, USP36, SSBP1, H2BC4, H2AC6, NPPB, EIF2AK3, MFF, DDIT4, TIMM13, PAK1IP1, C6orf52, TM9SF4, SUPT7L, SLC4A1AP, NKIRAS1, MDC1, H4C4, CDK12, KATNA1, RPL29, UBE2Q1, HOMER1, RPL9, LIAS,
SLC25A21, NFE2L2, AKAP8, SF3B3, MED23, COG4, ZNF778, RPL7A, MED22, HEATR5A, E2F6, KNL1, HPS5, GTF2H1, CREM, ZNF655, RFC1, NDUFAF5, ESF1, TMEM230, PMS2, MTF2, AIMP2, SECISBP2L, RNF130,
RPL3, SCGN, RABGGTA, IKBKG, CMIP, UTP11, CHRNB2, POLR3B, SFT2D3, VWC2L, EPM2A, MMP24, PEX39, RPL34, SNRPE, TMEM18, RPS8, HPCA, CIMIP6, INTS12, GSTCD, MRPS18C, HELQ, VRK2, EPHA10,
ZNF84, UNC80, TUBGCP3, MRPL27, EME1, YWHAE, NBEAL2, SNRPB2, PEX3, ADAT2, RPL7, RDH10, ZAR1L, BRCA2, RPL24, PPIH, TMEM106B, PHF3, NUP155, METTL1, EEF1AKMT3, CUTA, SST, USP37, CNOT9,
TSEN15, CCDC43, CCNL1, SEC22B, MMAA, CCNI, THAP7, H4C11, GRM1, NRL, DCAF11, FANCL, ABCA3, ATP6V1B2, STX18, TMEM242, RPL15, PTDSS1, MTERF3, KANSL3, SAYSD1, RPS3, OR8G2P, SUGP2, NBPF1,
ARMC6, NBN, HDAC2, PNPT1, PGRMC2, CSTF1, AURKA, GALK2, RBM45, GTF2H2C, GTF2H2, VWA7, U2SURP, FBXO33, ANKRD36, SRFBP1, CNTRL, C5, EIF4A3, CDC5L, CACYBP, LHFPL5, ZSCAN30, MMADHC, MDP1,
DNAJC6, ZCCHC7, PTPN4, USPL1, HMGB1, GDAP1L1, CPQ, RBBP5, ATP5MC3, ZNF561, WASHC1, MAPK8IP2, IRF2, ZNF510, SCAF11, MAPRE2, ILF3, GOPC, SACK1A, BTN3A2, MRPS15, LCLAT1, BAG6, LARP1, AIP,
POLE4, GINS1, NCOA5, EBAG9, DNAJB2, PPP1R11, PIGF, CRIPT, SLC4A2, NUFIP2, CDK5, AGPS, ZNF451, WASHC2C, SLC25A36, NDUFS7, LRRC59, NEURL2, MNAT1, CTSA, RPS26, GTF3C3, ANAPC5, PCNA, NSFL1C,
NOC3L, ZRANB2, RINT1, OPA1, DDX1, FRA10AC1, C3orf86P, SLC35F5, AHI1, PUM2, NEU1, APOL1, TENT5B, RPL10A, OBSL1, INHA, TINF2, MSL2, RWDD1, TMA16, LIN52, ALDH6A1, RSPH3, NHLRC1, ITPRID2,
CCNC, CCDC92B, CD55, ACTR3C, ADGRG3, MBD6, MAGOHB, ATIC, SLC45A4, CD68, ARHGAP5, NUBP1, TIGD1, SPAG4, EIF4E2, ZC3H6, THNSL1, SZT2, MED8, HBQ1, VGF, RBM48, PEX1, PKP4, SPAG16,
RPIA, MRPL45, ARL6IP1, TBC1D19, SLC33A1, PSMD9, PPIP5K2, MRPL40, LDAH, IPO4, HPD, HIRA, GIN1, PTP4A2, GEMIN2, SNRPC, ANAPC11, ALYREF, PLEKHM3, NUP107, NAMPT, FLRT3, CRLS1, SLC38A1, PRMT5,
IRF9, ZNF335, STXBP6, SRRM3, UFD1, SLC44A1, GBA1, CDC45, THUMPD1, CDC16, XPO6, WDR35, SPOP, MBIP, DHRS4L2, NFAT5, RANBP2, SRP54, ODC1, NOL7, MOB4, MIA2, KCNK12, ENO1, CKLF-CMTM1,
CKLF, BAZ2B, RBKS, BABAM2, ABT1, IMPDH2, HNRNPH2, CCDC88A, PHF20, OGDHL, ESCO1, LAMP1, DSTN, BFSP1, SNRPG, RPGRIP1L, MRPL39, LAMTOR5, FTO, FBXL17, ERCC6L2, DCP1A, NOP16, MFAP3, HIGD2A,
FBXO4, FAM114A2, CD164, ZBTB38, GTF2H2C_2, FOXJ3, PDE1C, COPS7A, UCHL5, RRP1B, RO60, RAD50, HSF2BP, IFT56, GMCL1, ZMPSTE24, UBE2B, CDKL3, TCAIM, TANK, ARSB, USP14, ZNG1E, ZNG1C, TMEM248,
DYNLT2, RRN3, ORC4, MBD5, IARS1, HDAC4, ERMARD, ZNF843, ZNF529, STAT1, PRKRA, PJVK, KDM4D, EXOSC6, CWC15, AKR1A1, PTPRN, SLC35A5, MRPL3, ATG3, CDK5RAP1, C18orf32, OXSR1, ZBTB35, DPY19L4,
DHX40, ANKAR, TRMT61B, PSMD3, PACSIN2, EFCAB13, C14orf119, BCL7B, ACIN1, NRSN2, ATP7B, ALG11, WTAP, TPH2, SOD2, SCRT2, HEATR3, DCP1B, CTNNA2, ZNG1B, PDHB, KAAG1, IKZF3, DCDC2, ARL14EP,
ANK1, ZNF337, XRN2, ZC3H15, SLC39A3, MAST2, BRMS1L, B2M, SRRT, MRPS16, KLF11, ERLIN2, RPS6, RIF1, G2E3, SLC67A1, FAAP20, EFTUD2, CTNNB1, CCDC59, DNAAF19, SARS1, RGPD8, RGPD6, RGPD5,
PRADC1, PHF1, METTL9, HUS1, HES3, CDCA7, CCT7, POLR2C, PSMF1, CASS4, TOMM34, STT3B, HNRNPD, WDR45, MARCHF2, C12orf57, ANO10, ABHD5, HDDC2, ZNF23, MARCHF8, KIF16B, TTLL4, MIS18BP1, COPS8,
TOMM5, SRSF1, CCDC88C, WASHC4, TMX3, SEC23A, PSMA6, CCDC102B, PSAP, DHRS4, BAIAP2, VTA1, TARS3, RPS24, PPP1CB, POLR2J3, NMBR, MTIF2, LRIG2, TFB1M, ZNF2, LOC389831, EIF2S2, ACYP2, USP4,
TFAM, SRSF6, KIAA1958, INO80C, GPCPD1, GOLGA3, HSDL2-AS1, BATF2, ERAP1, TRA2B, BIRC6, ATAT1, TASP1, FANCD2, EIF5A2, WDR62, UGGT1, THAP8, DNAH14, CLK1, SPNS1, SIX5, NDUFA12, ZNF644, VDAC3,
VCPKMT, TEFM, SMAD5, MRPS23, MRPS33, MPHOSPH10, MCEE, C7orf25, TIPRL, SPRYD4, ITGB3BP, EFCAB7, C19orf53, ZFR, WDR33, PRORP, PPP2R3C, DDX19B, CCDC146, THOC3, GFPT1, FAN1, UBE2E3, POLR3E, FAM177A1,
COX18, SDR39U1, STK25, LSM5, ATP5MC2, ZSWIM7, ZNF461, TTC19, TRMT6, PPA2, MCM8, MAN1A1, USP53, TBC1D32, STON2, SIAH1, DCPS, TP53I3, PCYT2, MIPOL1, ATP5F1E, AAR2, RSL1D1, PA2G4, LOC388282,
DDX3X, CCDC34, OXA1L, MRPS5, MARCHF7, TFPT, TBC1D25, SUMF2, RNASEH1, PRPF31, METTL8, DCAF17, C5orf63, SLC35A3, GTPBP8, C16orf46, AQP3, TMEM182, THUMPD2, OAS3, SLC67A2, RTF2, CDKN2C, TNPO2, TNPO1,
HSPE1-MOB4, HSPE1, HSPD1, GOSR2, GORAB, CISD1, SRSF7, SLC7A8, PTGES3, PRKCSH, MRPL33, FMNL3, DUSP11, ODAD3, B3GAT3, ZNFX1, PLK3, CCDC90B, ZNF420, RBM18, MRRF, ITFG2, GDAP1, DNAJB4, BRD7,
ASNSD1, ASDURF, ZNF326, TOP1, TMEM186, SNRPD1, SCN9A, PMM2, PDK1, MMUT, HIPK1, CENPQ, ZNF473, VRK3, PTCD3, POLR1A, KRI1, AP3S2, ANKRD36B, ZNF280A, PABPN1, NMI, MXD1, ZBTB9, RDH14,
MAP1LC3B2, IBA57, FASTKD1, EIF2D, POLR1B, JUN, TMEM208, FBXL9P, HS3ST2, FAM120B, DHRS4L1, TNFRSF21, SDHAF3, SCAPER, RBBP9, RALGAPA1, POLR1H, PCNX4, MAT2A, ICE2, C6orf89, RIOK1, OLA1, MCCC1, EIF3B,
CHD8, CAGE1, TRIM44, RNMT, RAB18, MTMR2, MIMS1, ERN1, CNPPD1, TRMT11, TCFL5, MED4, CEP295, CCDC126, ZNG1F, BPHL, SNX5, MGME1, DYNLRB2, UBAP2L, TVP23B, CDC50A, SVOP, RNF146, NUP54,
KHDRBS1, LTAP1, AGGF1, SHPRH, IGF2BP3, ETV3, DPP8, CRNKL1, CPPED1, CFAP61, BBS5, GART, TSLIG3A, CERS6, WDR48, UBE2Z, TSGA10, SCN11A, RIOK2, PWP1, PITHD1, L3HYPDH, KLHL12, JKAMP, INTS2,
C2orf15, UBE2D3, TMEM101, RBM34, P4HA1, NDUFA10, GCAT, GARS1, DBI, CHEK1, CD302, CARD9, C2orf76, C10orf88, ZNF549, ZCCHC24, SUPV3L1, PPP1R3C, NSUN6, HM13, GATAD2A, COG6, ASCC1, ANXA11, ANAPC16,
ZNHIT6, TM9SF1, PCYOX1, NOB1, GCA, ZNF219, RAMAC, PMS1, PFN2, ORMDL1, MTLN, CALU, ATXN2L, ADH5, ZNF300, ZKSCAN2, PRKAR1A, PLS1, OXSM, NPRL2, NGLY1, IMPA1, GGA2, DNTTIP2, CYB561D2,
IFT38, TMX1, HINFP, GTPBP10, ALKBH7, ZFP30, XKR4, STEAP2, RNF149, POLG2, NET1, MCOLN1, MARCHF4, CLGN, CC2D1B, BTN3A3, TSFM, SEC61G, PPM1G, COCH, CCDC83, WDR27, TMEM87A, SDF2L1, MTX2,
GANC, FBXO30, C6orf120, TMX4, RPL41, LTV1, H2BC17, H2AC17, QTMAN, CLVS1, CCRL2, TIMM22, PYURF, PIGY, LDHA, HERC3, GPN1, EIF4A2, DYNC1I2, CCDC121, PRPF4, OSTM1, FOCAD, FARSB, CDC26

Factor: ZNF318 (zinc finger protein 318)
